Gene list: Hepatitis C virus
Species: Homo sapiens
Database: Enrichr library VirusMINT
Set type: human proteins that interact, or are predicted to interact, with a virus or viral protein
Resource: http://mint.bio.uniroma2.it/download.html

Genes (20):
- FYN (FYN proto-oncogene, Src family tyrosine kinase)
- GRB2 (growth factor receptor bound protein 2)
- IPO5 (importin 5)
- SRCAP (Snf2 related CREBBP activator protein)
- HCK (HCK proto-oncogene, Src family tyrosine kinase)
- RAF1 (Raf-1 proto-oncogene, serine/threonine kinase)
- TP73 (tumor protein p73)
- TP53 (tumor protein p53)
- SSB (small RNA binding exonuclease protection factor La)
- LYN (LYN proto-oncogene, Src family tyrosine kinase)
- FKBP5 (FKBP prolyl isomerase 5)
- BIN1 (bridging integrator 1)
- FKBP8 (FKBP prolyl isomerase 8)
- LCK (LCK proto-oncogene, Src family tyrosine kinase)
- TP53BP2 (tumor protein p53 binding protein 2)
- HNRNPK (heterogeneous nuclear ribonucleoprotein K)
- BAX (BCL2 associated X, apoptosis regulator)
- TAF11 (TATA-box binding protein associated factor 11)
- TRAF2 (TNF receptor associated factor 2)
- APOA1 (apolipoprotein A1)
